tRNA-specific adenosine-37 deaminase activity
Candida albicans SC5314, Gene Ontology annotations

Catalysis of the reaction: adenosine-37 + H2O = inosine-37 + NH4+, in a tRNA-Ala molecule.

Identifier: GO:0043829
Synonyms: tRNA(Ala)-A37 deaminase activity; tRNA-specific adenosine deaminase 1
Parent terms: is a tRNA-specific adenosine deaminase activity
Aspect: molecular function
Evidence codes: IBA biological aspect of ancestor

Genes annotated directly (1):
- CAALFM_C700130WA (tRNA-specific adenosine deaminase): enables, IBA
